Organism: Homo sapiens
Source: miEAA, NPInter mature

microRNAs (59):
hsa-miR-532-3p, hsa-miR-346, hsa-miR-199a-5p, hsa-miR-18a-3p, hsa-miR-493-5p, hsa-miR-1224-3p, hsa-miR-34a-3p, hsa-miR-199b-5p, hsa-miR-744-3p, hsa-miR-22-3p, hsa-miR-129-2-3p, hsa-miR-6835-3p, hsa-miR-1249-3p, hsa-miR-18b-5p, hsa-miR-424-5p, hsa-miR-129-5p, hsa-miR-326, hsa-miR-329-3p, hsa-miR-152-3p, hsa-miR-223-3p, hsa-miR-212-5p, hsa-miR-4319, hsa-miR-495-3p, hsa-miR-146b-5p, hsa-miR-100-5p,
hsa-miR-34c-5p, hsa-miR-4735-5p, hsa-miR-339-5p, hsa-miR-7153-5p, hsa-miR-497-3p, hsa-miR-125a-3p, hsa-miR-449a, hsa-miR-200a-5p, hsa-miR-490-3p, hsa-miR-503-3p, hsa-miR-874-3p, hsa-miR-488-3p, hsa-miR-449b-3p, hsa-miR-330-3p, hsa-miR-29b-2-5p, hsa-miR-370-3p, hsa-miR-760, hsa-miR-520f-3p, hsa-miR-195-3p, hsa-miR-320b, hsa-miR-29a-5p, hsa-miR-5688, hsa-miR-486-3p, hsa-miR-296-3p, hsa-miR-1306-3p,
hsa-miR-205-5p, hsa-miR-149-3p, hsa-miR-15b-5p, hsa-miR-193b-3p, hsa-miR-455-3p, hsa-miR-665, hsa-miR-16-1-3p, hsa-miR-146a-3p, hsa-miR-125b-5p

microRNA set: AKT1
